Leukemia_Rodriguez07_50genes
Homo sapiens, GeneSigDB

Supplementary Table 3: Genes associated with Treatment-Free Survival Mean expression values between high-risk  intermediate-risk and low-risk. Data are expressed in absolute values. 

Tissue: Leukemia
Study organism: Human
Platform: Agilent_HumanGenome
Source paper: PMID 17611561, SuppTable31

Genes (45):
- AKAP12 (A-kinase anchoring protein 12)
- AKT3 (AKT serine/threonine kinase 3)
- BCL2A1 (BCL2 related protein A1)
- BLNK (B cell linker)
- BRCA1 (BRCA1 DNA repair associated)
- BTK (Bruton tyrosine kinase)
- CAMK2D (calcium/calmodulin dependent protein kinase II delta)
- CCND2 (cyclin D2)
- CD38 (CD38 molecule)
- CD79B (CD79b molecule)
- CDC16 (cell division cycle 16)
- CHN2 (chimerin 2)
- CLDN15 (claudin 15)
- CSNK2A1 (casein kinase 2 alpha 1)
- CSNK2B (casein kinase 2 beta)
- FAF1 (Fas associated factor 1)
- FYN (FYN proto-oncogene, Src family tyrosine kinase)
- GAB1 (GRB2 associated binding protein 1)
- GADD45B (growth arrest and DNA damage inducible beta)
- ICAM1 (intercellular adhesion molecule 1)
- IER3 (immediate early response 3)
- IL1B (interleukin 1 beta)
- IL6 (interleukin 6)
- ILK (integrin linked kinase)
- LPL (lipoprotein lipase)
- MAP3K8 (mitogen-activated protein kinase kinase kinase 8)
- MCL1 (MCL1 apoptosis regulator, BCL2 family member)
- NFATC1 (nuclear factor of activated T cells 1)
- NFKB1 (nuclear factor kappa B subunit 1)
- OASL (2'-5'-oligoadenylate synthetase like)
- PAWR (pro-apoptotic WT1 regulator)
- PI3 (peptidase inhibitor 3)
- PRKCI (protein kinase C iota)
- PRKCZ (protein kinase C zeta)
- RIPK2 (receptor interacting serine/threonine kinase 2)
- RUVBL1 (RuvB like AAA ATPase 1)
- SEPTIN7 (septin 7)
- SOS1 (SOS Ras/Rac guanine nucleotide exchange factor 1)
- SYK (spleen associated tyrosine kinase)
- TCL1A (TCL1 family AKT coactivator A)
- TLE1 (TLE family member 1, transcriptional corepressor)
- TNFAIP3 (TNF alpha induced protein 3)
- TNFSF10 (TNF superfamily member 10)
- TRAF5 (TNF receptor associated factor 5)
- WSB2 (WD repeat and SOCS box containing 2)
